Gene list: Muscle-macrophage
Species: Homo sapiens
Database: Harmonizome dataset Tabula Sapiens Gene-Cell Associations
Description: macrophage from muscle associated with CL_0000235 (Tabula Sapiens)
Set type: cell type
Association: gene-cell type associations by differential expression of gene across cell types
Measurement: gene expression by RNA-seq

Genes (100):
HSPH1, NKRF, ZFAND2A, INSIG1, DNAJA4, THBS1, HSPA6, HSPA1L, HMOX1, ENGASE, LYVE1, C5AR1, HSPA1B, C5AR2, EREG, THBD, CCDC152, MRC1, IL10, STAB1, EMB, SLC16A10, SLC8B1, RNF144B, F13A1,
CHORDC1, GNA13, NINJ1, LILRB5, AGFG1, LACC1, CCL20, NR4A3, MAFB, ANKH, MTSS1, USP36, CHML, SH2B3, PPP3R1, PLEK, PFKFB3, CLN8, RASGEF1B, OTUD1, MXD1, MMP19, ABL2, MYO5A, FOLR2,
MERTK, CD163, RNASE1, PRNP, RAB20, MFSD1, NLRP3, SLC36A1, FCGR2B, HSPA1A, DNAJB6, PHACTR1, CCRL2, TTYH3, TFRC, MAN1A1, SLC5A3, TCN2, ABCA1, GAS2L3, ITGAX, MLKL, DNAJB1, CLEC10A, CEBPB,
NOD2, COLGALT1, MYO7A, TMEM106A, NFKB1, FMN1, FCGR2A, PPP1R15B, ABHD3, ATP8B4, HSP90AA1, SGMS1, SCN1B, NR4A2, ZEB2, JARID2, P2RY14, DHX34, EIF2AK3, ARSB, SLC16A6, LGMN, CLIC2, OPN3, DNAJB4
